Set: POLR2AphosphoS5_G1E_mm9_2 (part 2 of 3)
Species: Mus musculus (genes given as human orthologs)
Database: Harmonizome dataset ENCODE Transcription Factor Binding Site Profiles
Set type: transcription factor binding site profile
Association: gene-transcription factor binding site profile associations by binding of transcription factor near transcription start site of gene in cell line
Measurement: transcription factor DNA-binding by ChIP-seq

Genes, continued:
SLC4A2, SERPINA3, CCSAP, CAPN7, H3C1, TSACC, CDK18, NTNG2, IK, KCNT1, KANSL2, BEND6, OCLN, APOA5, REEP5, GHRHR, EMC8, VAC14, TOR1A, ULK3, BKGD, ARFRP1, ZSWIM8, PGAM5, TRAM2,
ZC3H12C, LOC100129361, MBTPS1, SMG8, KCNAB3, C5orf47, PIGM, MIR324, SLC9A8, ERCC6, ANAPC15, C6orf141, INPP4A, CDC45, NIBAN2, PDLIM2, ST8SIA4, RMDN3, ONECUT1, AP1G1, GNAI3, NID1, MALSU1, HYLS1, CDK14,
DNAAF5, TIAL1, CDCA8, SERP1, ITGAL, KLHL5, AP3S1, PCYT1A, FAM20B, C9orf78, LRWD1, CBX8, TIPARP, RPL35A, SLC8A3, IZUMO4, UFSP2, KLHL38, ACTL10, RALBP1, PDLIM7, MIR29A, EPG5, ALDH1A2, ALDH3A2,
COMMD4, KCNJ11, CCNB1, MIR22, POFUT4, PPP1CA, CTBP2, TRIM10, MAB21L2, TSHR, ECM1, FOXRED1, TRIM65, XBP1, MYC, RBM34, ETV5, AZI2, PYGO1, DDIAS, FZR1, ID1, SDR39U1, SYNGR4, PTGDR2,
TIMM13, ITGBL1, HDDC2, HSPA5, ACCS, FAM216A, IPO11, WNT4, OR4D11, RIPK3, PI16, SLC19A1, KDM4B, GPR155, H4C3, SLC39A13, RSL1D1, PRSS36, PITHD1, FSAF1, MORN1, RALGAPB, MAN1C1, NEU4, EDNRB,
ATRNL1, CHRNG, JKAMP, SRSF5, FHIP2B, PSMA7, UBL3, LMO7, CSF2RA, BCL2L12, AASDH, IFNA2, ARID2, MIR149, SAPCD2, ODF2, APAF1, MRPL38, KCTD18, UBXN2B, PA2G4, GULOP, KANSL1, DALRD3, USP14,
COX10, C11orf58, FIGLA, C15orf62, NT5C3A, REXO1, NPM1, SCGB1C1, HPS3, NUDT19, EPPK1, MEIS1, NME4, PDPK1, SOX17, DHRS7B, ORC2, MAPK8IP3, ARF1, NLE1, RPL18A, ATR, TMOD4, LIN7B, OLA1,
PIGN, POP7, ADRB2, ATP8A1, ACER3, GTF2A2, NGLY1, KRT83, CENPN, C1orf52, DTX3, ANP32E, H2AJ, MTHFD1L, DDI2, ZNF24, PPIL6, POGLUT2, RBM4, EIF3D, SH3GLB1, KRT81, OLIG1, DENND2D, RBM10,
TMEM258, GORASP2, SPATA33, MYOD1, MIR365A, EDN2, ZFP1, ERAP1, TMEM125, FBLN5, CDC23, TFB2M, APC2, ADAM1B, GOT1L1, DHX36, H2BC11, ZMYND8, H2AC4, TSTD1, CUL5, MIR328, ACAT2, KIAA1191, SPG7,
AFG2A, GART, TBC1D1, JAGN1, MDC1, DERL2, METTL1, PTP4A1, JUP, IBA57, ADAM3A, GNG13, UBE3A, CCN2, DPP10, OCEL1, RAB18, SESN2, TMOD2, CEP76, MST1, ZBTB7B, TPPP, LTBR, ASS1,
MAIP1, PREB, SPMAP1, PSEN1, NABP2, RPE, GPR139, SIGLEC9, CDX2, RND1, SNRNP200, MYL6, TBX3, RBM39, IRF7, SIDT2, RDH13, UBE2V1, OPN3, PGM2L1, TMEM181, SPRR2E, SPMAP2, USP35, ITPR1,
PITPNM3, CCDC47, UCK1, TOR1AIP1, SLC20A1, FOS, POMK, SURF4, FIBIN, CCT8, VCPKMT, CASC3, IRX5, GUSB, DCXR, FLYWCH1, HMGN2, TIPE3, SF3B4, RASL10B, HRAS, SRGAP2, SLITRK1, ZCCHC2, TCF23,
TRIP12, NNAT, SAP18, RASSF1, ELN, PTPRCAP, ODR4, SHFL, NABP1, PNLIPRP2, ITFG1, HECTD1, SNORD23, HEATR1, CD2BP2, ZFAND1, PGAP4, GPR6, SQLE, RNF166, SGPP2, HNRNPA0, IKBIP, IGFBPL1, ACP6,
GHRH, NFIX, AMD1, S1PR4, STAG3, SLC26A2, LMNTD2, CHPF2, TNFSF13B, DNAJC9, NAA10, EFCAB11, USP21, UQCC5, PYCARD, FLVCR2, GTPBP10, PLA2G2D, BHLHA15, HSPA1A, SLC10A1, MIR423, SIRAL1, PRKAG3, DTL,
ARPC5, CELF4, GTF3C2, RBM45, PCDHA9, IMPDH2, TDRD9, ENO2, AIP, ENC1, SWT1, ZNF407, ANKRD26, IGDCC4, RAB3A, PNLDC1, SRPK1, RPAIN, PTP4A2, TNFAIP8, ZNF438, DPF3, IFT70A, TMEM87A, ACSBG2,
TNXB, SLC44A4, UTF1, CLK1, POLR2J, DNAJA3, RALB, TMEM97, ZDHHC22, TMEM115, ASNS, THRB, ARL4D, BAG5, NT5E, TMEM200B, RAB29, SLC30A2, IGFBP7, ISCA2, TBCC, ARPC2, YJU2B, HIVEP2, MIR144,
CHMP6, OR52K2, RCC2, CAVIN3, QRFP, KCNE2, GNG10, IPO7, POLR3K, TARS3, POLR1G, MSH2, TRIM42, HSP90B1, SAXO6, KRTAP12-1, NSUN4, MIR27B, ADCY5, CPT1A, EIF2B4, IQCF6, GXYLT2, WDR12, IDH2,
SPIDR, MAFF, MDN1, LRTOMT, POMT2, NOAZFP, GLYCTK, DCAF1, ENY2, QTGAL, SELENOO, KCNG2, NAGK, UBE2S, PCDHGB1, CCNL1, DQX1, UBR2, CFAP221, SMDT1, RDH5, FUZ, RSBN1, DIS3L, RANGAP1,
PRELID1, TMEM222, HNRNPH1, CHCHD4, DR1, CFAP96, SPPL2B, PSMA3, B3GALT5, NAPRT, AQP2, SLC23A3, ANKRD45, SUGP1, RAP1GDS1, STMN1, SURF1, MAN2B1, RPS28, ZNF691, BTG2, EXOSC3, TRAIP, ZNF551, COL24A1,
CLN5, CDC34, TBXT, H4C1, RRM2B, ABCB6, NCOA4, TIMM50, PODNL1, MAP3K13, RNF186, SLC2A12, PLSCR3, MAST4, PEAK1, MYO1G, SNHG7, INO80B, PSME3IP1, ARMC9, CCP110, CAMK2N2, SNORA62, SACK1E, FBL,
TCF4, ANKRD39, IL1RN, TREX1, SERPINA11, UBA7, GMPPB, P2RY6, LRRC9, OXT, ARMC3, SNORA26, AQP6, HSPA1L, SNHG3, DSC1, TSPO, P2RY1, VWA1, STK17B, SAA1, ZBTB12, PSMC3, MAGOH, DAPP1,
CENPO, STKLD1, NXF1, KLHDC3, GPX1, ASAH1, CACNA2D4, ANO7, BPTF, CSPP1, SACM1L, GPHN, MYBPH, MLH3, ATG2A, NPB, SH2D1A, UBE2Q1, IL23A, TFPT, HAUS4, ST7L, EIF2B2, PCP4L1, RPL6,
DCST1, NSG2, TCEA2, SS18L1, RAD51, HAMP, APH1A, ELP6, STARD4, PRMT7, LINGO4, RABL3, GPHA2, MIF, TMEM229B, CRYBG2, BRD9, FAS, TAF1C, JOSD2, PNMA1, DPH3, GRPEL1, BCL2, ANKRD27,
TPRG1L, TRIM46, CIAO2A, E2F1, ASPG, TIMP3, PLPP2, AGTPBP1, PHLDA3, ARHGDIG, NAT9, KHDC4, AOC3, TLE4, PDIA5, ANKMY2, NDUFA2, NCK2, TTL, LYRM7, SLC39A10, ARHGEF38, RPS3A, TSPAN4, GALM,
CARS2, ATPAF2, PCDHA3, DDX24, STARD10, PSMB1, SUGT1, XTBD1, UVSSA, COMT, SYCP1, NDUFA8, MCMDC2, ATG9A, PDCD6, ADHFE1, RD3, NAP1L4, NEK2, SUMF1, MOB1B, TAB1, SLFNL1, KLK9, CD6,
TRAPPC14, SRRT, EDC4, HEXIM2, SMG5, GTF2H3, ANKRD40, TEC, TMEM43, KDELR2, FCMR, MIR19A, KLK15, SPAG8, NPPA, IPO5, TIMMDC1, LEFTY1, FOXS1, MEX3C, RAB17, APOM, DMTF1, CIB3, TOM1L2,
ACTB, CAP1, CMTR1, ARHGDIA, LONP1, H3C7, TRA2B, C2orf68, CYP4F8, SLMAP, NENF, PPFIA3, FADS1, ST14, NSUN3, DPF1, PCNT, TPST1, MANBA, AUP1, GRID1, PLAG1, PGGHG, MEOX2, DDX51,
SNHG5, DUOX2, EP400, CABIN1, SPAG6, COMP, FYRD1, KLK5, CHST12, FAM229B, QRICH2, YME1L1, DUSP15, CCDC187, CEP89, PXYLP1, HMMR, ABHD11, SCG3, ACOT6, PCYOX1, NT5C2, TBCE, SMURF1, ABLIM2,
KIF18B, ATP6V1D, SLC25A1, ALAS1, FIZ1, UNG, ARHGAP1, AFAP1, PGP, MEDAG, RPRD1A, SAMTOR, ENSA, RPL30, ARFGEF2, LRRC73, PHF1, TEX261, BLVRB, S100A2, RPS14, SLC25A11, MAML1, FASN, PCDHGA3,
ST6GALNAC1, MIR543, MFSD2B, DECR2, WNT8B, EAF1, UBXN4, PGD, TAC4, KRTAP2-1, KIF3C, CELSR3, MRPS11, PPP1R18, VAMP3, ZNF839, FABP6, SAP30BP, TEAD3, ACTR8, LY86, SCNM1, MRM3, KLHL11, EIF6,
TRIM72, KXD1, ATP6V0C, H4C11, GARIN5B, CERCAM, HIGD1B, MBD1, MRPS14, NDC1, C12orf57, CLBA1, DHCR24, CNR2, PDE1B, PTGS2, TMEM126A, REV3L, JPH1, PXT1, RPS16, SHMT2, PRR30, BAHD1, ACAP3,
TRAK2, H1-7, SIPA1L1, HIKESHI, RPRD1B, FDXR, INAFM1, UBE2G1, PIGZ, ZFYVE26, XRCC3, NAP1L1, PPIL3, RAB5B, KRR1, TOMM34, NAA80, SS18, GFPT1, FUT2BP, NHLRC1, HES5, MEGF11, ZNF205, PIGQ,
ZFP36L1, GOLGA3, EFHD1, PCDHB17P, PSMB8, TSSK6, SEC31B, TMEM68, PDIA2, TMEM278, PKP2, TMEM37, SART1, AGT, ATG16L2, NDUFA12, ACTL6B, SUDS3, RNPC3, NMUR1, MSTN, HSPA14, CXXC1, SAC3D1, RPF2,
C8orf76, CPNE3, TWF2, SLC30A9, COG1, SNAPC1, RASIP1, TOMM20, CASD1, COX8C, SEC24C, GPSM1, LAD1, ANKRD17, GARS1, RNF139, HGS, RPL17, FAM89B, PKM, DDX27, PHF10, THBS4, WDR6, FAIM2,
DDX3X, FANK1, UBALD1, MIR380, SET, PTGER4, ITGB7, PCGF5, ZNF593, PNRC2, BCAT2, NCOA5, MEF2B, PPP6R1, MTHFD1, SPAST, ATG4D, CCDC59, FBXL4, MYO1B, PAOX, SNRNP40, RIPOR2, IFI44L, TAX1BP1,
UQCR11, CMTM3, NDUFB10, PAX5, PANX3, PITPNB, HHATL, TMEM179B, SAMM50, CHMP5, RINL, AMBP, SLC1A4, NAPEPLD, IL17RB, RLBP1, LIMS2, TMEM82, ST8SIA1, FBXO36, FBXO31, MAGEL2, H2BC14, PIERCE1, PTGIR,
HSD11B2, TM9SF1, POLR2E, DOCK9, NUDT1, UGGT1, ERFE, HS6ST1, DLK2, TXLNA, ZNF143, MIR449C, ARRDC3, TLCD1, IQCF3, ZNF595, RGS9BP, UAP1L1, DGKD, TRIM14, IPO4, AMDHD1, GNA11, LEMD2, ALDH3B1,
HAAO, MEPCE, C2orf69, C6orf89, GGACT, GPA33, TYW3, AGFG1, LYG2, RHBDF2, MED27, SEC24A, LY6G6F, KDR, PLEKHN1, TMEM42, RPL29, PCMT1, PNMT, SETD5, RNF185, AP4M1, CRLF1, PPIE, EMG1,
ANGPTL2, IMP4, MFAP2, FBLN2, KCNQ5, NSUN5, SCFD1, SLC39A6, PGAM2, MIR345, MINDY2, RAB8A, TACC1, TBCB, CAST, IRF2, VTI1B, GSDMD, HS3ST2, FAM120AOS, OBP2A, FBXL9P, SNORD72, CCDC57, DNPEP,
MIR203A, ODC1, PPP1R12A, PARG, HIBCH, RBM15B, SLC30A7, DYRK3, OBSL1, CDC37L1, EMX2OS, IRF3, TSC22D4, TSSK4, APBB3, LILRA6, LLGL2, CFL1, CCNI, FUT4, AKT1S1, MIPOL1, ZNF707, PEX26, SCARNA13,
ECEL1, LRR1, MESD, TBX6, INPP5D, SLC5A5, GALNTL6, DENND10, LGI3, QRFPR, SPINT2, UBA52, PSRC1, PSMB2, EMC6, HIRA, SF3B1, MIR876, LLPH, CLK4, ZNF622, GSTM5, SMARCA5, RPS15A, NEK9,
HNRNPA2B1, ERO1A, ETV6, PINX1, DEF8, MIR208B, RAD51D, JADE2, CTDSP1, NUDT6, PPP1R3E, IFRD1, MRPL40, TMEM89, H19, TREML1, TRIM56, SH2D5, ATG14, CDKN2C, FKBP2, SGF29, OR52M1, ARSI, ZNF426,
FAM89A, TLDC2, RHBDD3, PRKAG1, SNORD49A, KRT20, SAMD4B, MVB12B, PLGRKT, BAX, FOXN3, DNAH10, SGSM2, MMP21, TRAPPC12, BOLA3, KCNIP3, TUSC2, MPDU1, PRORP, LAT2, OPLAH, SHB, FAM76B, EIF2AK3,
COCH, FABP1, MAP3K2, PPDPF, TAF4, DBNL, TEX30, ZNF638, CCL25, RNF34, CC2D1B, ROM1, CTSB, ACP4, ADPRHL1, ADAMTSL5, UBE2R2, MRM1, PFN1, CERS6, ZNF569, TSLIG3C, MIR574, SMC3, HAUS2,
TTLL1, SFRP2, EFEMP2, LRRC8B, B3GAT3, IL40, TTC21A, NUP37, SLC71A1, SPEF1, BTBD1, MIR134, ELOA, SYNCRIP, RFX8, TADA3, P2RX3, CCDC93, GGA3, CIZ1, PPP1R13L, MKRN1, RNF122, TGFB2, CASP6,
MFHAS1, IQCH, TOP1, WDR13, KIF20A, PDE10A, SSRP1, SLC22A4, DEDD2, MRFAP1, SIRAL2, CEP85, GPD2, SCIN, TIMD4, PSMB3, POLR1C, CCND2, CCNH, MAN1B1, UFC1, MARCHF4, PARD6A, ARHGAP23, RBM3,
SERBP1, BBX, SLC5A6, PPAN, PODN, GSTCD, GALR2, POLR1F, ISCU, GPATCH3, TMEM154, FAF2, ZNF729, RBM17, OR10S1, ACP1, SNHG6, XRN2, CRPPA, HSD17B4, INPP5K, CCDC185, CDC6, UNC50, GAL3ST1,
SPOP, TNFRSF25, PRXL2B, CDCA7, COL18A1, NME2, TRAPPC8, FLVCR1, ACAA1, PARP9, MOGS, TIMELESS, DNAH8, COA4, PRPF18, RMI1, CPT1C, CLEC18A, ADRA2C, CMTM2, ADAM8, MC4R, GSTA1, CARD14, CLDN14,
METRN, PCDHGB7, GPATCH4, HSFY2, WAPL, GPR137C, LMNA, COA5, MIR200A, MRPS17, MIR377, RPS15, SNORD99, KRIT1, SPON2, FICD, NOL12, H2BC21, ISYNA1, TLNRD1, RING1, TMEM250, FASTKD5, SH3BGRL3, GTF2E1,
MAPK14, CEP95, CHRM4, MGAT4B, EMX2, PMM2, POLR3GL, LRIT3, CIMAP1B, DXO, SYNGR2, MKRN3, FOXN1, FOXD3, TMCC3, ADRM1, SLC16A13, PPAT, SETD1A, DNAJC3, MRPL27, C6orf120, SLC5A1, POU4F1, CDK8,
NECAB3, ALOX15, ULK2, DOT1L, TSEN15, EPC1, SELENOF, BTBD2, EIF3A, MUL1, DCDC2B, MAP3K7, FGD4, NDRG2, ZFP14, SPATA21, PSME3, SLC22A16, RPS21, ZG16, EGLN3, ETFB, KCNN4, HYAL3, CNST,
HMBS, PSMG3, EBAG9, UPF1, WDR5, SERAC1, ULK1, LARP1B, FOXJ1, UFD1, C8orf82, TNKS, MARK3, TSPAN32, SPNS3, PCYOX1L, GIPR, TMUB1, RPS13, EPS8L1, VPS53, MIR671, HGF, CLDN7, RILPL2,
IPMK, ZBTB37, TOP3A, FOXH1, FRZB, STIM1, TKT, BUD13, ZBTB9, E2F4, ITPA, LSM11, DOLK, SCTR, WDR89, SECISBP2, SLC35B1, ARSA, ZC3H18, CPSF1, VRTN, BRD8, IQCC, HDAC2, SVIL,
ZNF280D, UBE2F, HARS2, PSPH, MRTO4, OTUB1, FNBP4, NUFIP2, RPS25, THTPA, CACNG3, DNAJB6, PIP5KL1, HTRA4, PNPLA7, CRYGA, PPP2R5A, EGLN2, XKR4, LUC7L, ARHGAP21, SPATA2L, SOX2, TFCP2L1, PFDN4,
FGF22, RSAD2, SOX12, SYCE3, EGR1, POLR2F, TNIP1, PLCXD1, CCDC88C, PTPN20, PPT2, CCNB2, SNHG8, TXNL4A, DIAPH3, GABPB2, PCDH1, ABCG4, BRCA1, SFXN3, TMX2, CLDN19, RNF169, LRRC41, FAM227A,
RPGRIP1L, TMCO4, DNMT1, PDK2, PITPNM1, MAK16, TULP4, ACKR1, RNF26, PIN1, GIGYF1, VEZF1, PSAPL1, EEF1E1, STK32B, UBE2W, SPIRE2, ADCK1, WDR75, MRPL28, P4HTM, ERCC6L2, DBP, PLA2G12A, PCID2,
CD151, SLC23A1, MIR20A, SLCO2B1, SLC35F5, PPP1R9B, CSF2RB, SCARF1, LIAS, C9orf43, MIR208A, MYD88, FBH1, IFI27L1, RCN2, VIPR2, MIR23A, USP2, EVX2, FBXL15, MIR338, SERPINF1, IGFBP6, NDUFB5, QSER1,
CHST14, SREBF1, CEP128, CDS2, STAM2, LCK, ABHD2, TXN2, MIR27A, GDF15, TNS1, IL10RA, ICMT, ACTL6A, AKT2, KRT18, CYP20A1, SMIM15, LCN10, NIP7, F3, TTLL3, RPLP0, MRPL53, TWIST2,
TIMM10B, GLS2, TAX1BP3, MIR675, RPL14, JUN, KLHL14, CLEC11A, MIR486-1, CCDC85C, NOL10, RPUSD2, NPR1, TCF25, PTEN, CNOT6L, CGN, HINT1, MISP, ISG20L2, RABEPK, CYP24A1, ARID5A, NEU1, CDH15,
THRA, TCAP, SLC1A7, TMEM65, BSND, CCDC30, ADGRE5, COQ2, NUTF2, AZIN1, RPS6KA5, LRRC45, TFAP4, TSGA10, ASRGL1, NLK, MUSTN1, TMOD3, RPL4, ARHGEF28, CEP78, PTDSS1, KIAA0825, DBI, SNORD19,
HCAR2, ARHGAP12, EML3, FZD9, UQCRQ, FES, ZDHHC4, CPM, ZNF14, ZFR, POLE3, KRI1, RCOR3, ZNRD2, ZCCHC9, PRPF38B, CTRC, PHACTR3, SERPINA10, IMMP2L, PTPRN2, TMED10, CHDH, PSME2, APLF,
SEC22B, TAF5L, GYS1, H1-5, TJP3, COX18, RNF146, DACH1, TBP, BRICD5, VWA3A, SLC4A1, NR3C2, KIAA0586, CFAP410, PRSS38, SPACA9, FAM170A, FBXL18, CCDC127, PCSK6, CILK1, ZBTB16, TRAPPC9, ATXN3,
METTL9, KCNJ6, ACTR10, MRPS5, STING1, BAIAP2L2, RNU11, BRMS1L, PABPN1L, RXFP4, WNT10A, SLC12A3, NDUFB2, ITGB8, P4HA1, LCN6, RITA1, RPL39, TROAP, CD300A, TMEM74B, PPP2R5E, SASS6, SMAP1, CPN2,
FOXA3, MAP2K1, ACKR5, TEX2, PPIG, CDC40, PPP1R16A, MEA1, GPN2, EFNA2, ALDH4A1, COX15, UQCC3, MAP1S, PYGM, PCDHB4, RPS27L, JMJD8, EPB41L5, CCDC83, TUBD1, PCDHA6, ANKRD2, NCBP1, CHADL,
CANX, GTF3A, H3C3, WASF1, CBARP, OR2T4, ANXA8, NKAPD1, LMX1B, ALDH1A3, IGLL1, GET4, IL36R, EPHB3, DDX39A, H2AC1, ST8SIA5, EID3, CDCP1, CKAP2L, ACAT1, TRIR, MAP3K6, CCDC9, MRPL12,
ABCC4, PPP6R3, MOS, ALX3, CHMP7, ITPRIP, ALPG, SYN3, PPP1R3D, KMT2E, CBFA2T3, SFPQ, BTBD7, LPCAT3, HTR1D, SEC61A1, PPARGC1B, PRDX1, KRTAP5-2, FAM162A, MIR337, CLPTM1, COL4A4, ZZZ3, AHSA1,
KDSR, GAS2L1, CRTAP, CD164, ADAM9, ARL13B, MGAT2, TMEM121, ANKRD61, FAM187B, DND1, SPHK1, H2BC12, KLHDC7B, RPL24, SNORD88A, PRDX6, EMC7, OARD1, ZC3HC1, SEPHS2, H4C14, APOE, STRC, ANPEP,
WNT2B, VSTM2L, SSR4, SRRM1, TRIM25, TCF21, STEEP1, AURKB, PHLPP2, BLM, LPAR3, CCIN, KLHL17, KCNJ5, ONECUT2, OSMR, HDGF, FPGS, TMC8, RCCD1, ARHGEF40, SRD5A3, RPN1, TADA2B, KARS1,
DIDO1, CRAT, FAM25C, SLC38A2, ABT1, FDPS, ACOT13, CLDN15, ATAD2, BMS1, LONP2, CAB39L, MPV17, GRM8, PRMT5, ARHGEF39, CEP41, LMTK1, ENO3, KCMF1, UQCC2, AK8, TGM1, ATF6, RBKS,
GTF2H5, TMPRSS6, TOE1, SNTB1, COA7, RABGGTB, CLVS1, DLGAP2, PRR15L, DDO, NEB, PCIF1, MUTYH, SHISA8, GRIN3B, WNK4, CMTM5, PTGES2, MPHOSPH8, UBN1, RSL24D1, FANCI, VRK1, MTA3, GCNT7,
GANAB, CLNS1A, ESM1, MGA, SLC16A8, PCDHB14, GPC6, NFYB, MIR487B, TMEM67, GTF2B, FCHO1, ODF1, CNPPD1, C19orf12, SELENOI, PLXNC1, C11orf16, SPIRE1, SSR3, DYNLT1, ATP5F1C, SLC6A3, RASSF7, MIR1247,
SNORA61, MISO1, LYG1, PREX2, OSER1, CLDN6, CCDC18, SLC2A4, NUP62, TSN, QKI, TICAM2, SYT15, IRGC, SSBP2, EPHA2, VEZT, TMEM86B, VXN, SNRPD2, MIAT, FGF5, PAMR1, SRSF10, VPS8,
SLC18A1, NEURL4, SIX1, RHOT1, TLE5, SLC6A19, CZIB, ATP6V1B1, RSPH3, SUMO3, CELSR1, SELENBP1, GXYLT1, DMAC2, C1orf21, SDSL, EIF4A2, DNAJC19, EIF2B3, LAMB1, MIR298, PMF1, FLACC1, WDR54, TNFAIP2,
MTF2, USB1, GRAMD4, HCAR1, SEC14L2, SLC22A23, USP24, KAT8, KMT5A, WNT7B, FAM167B, EIF1AD, LOXL1, LRRC59, EZR, MFSD11, EVL, CLCN4, CNTN2, CDCA5, MTHFD2, NOMO1, PRRT2, PGPEP1, ATP13A3,
PDAP1, PRRG2, LENEP, BFAR, ENDOV, SOAT2, IRAK4, MICOS13, WDR76, ATF5, PRRT3, RAD51B, OTOP3, PHF23, GNGT2, PCDHGA8, RFX5, SLC22A8, PTCH1, CAMSAP1, GABARAP, CHRNB1, NXNL2, OPA3, ASNSD1,
PARD3B, PNN, SNORA33, ASCC1, PRLH, RPL36A, ACRBP, LRRC14B, RASGRF1, STX5, CD79B, CNOT11, OR52N4, MKS1, HLA-A, CEL, NSMAF, SCIMP, GPT, ARFIP2, PLK4, ZNFX1, GSK3A, SV2A, UPF3A,
SLC9A1, PROK2, DYNC1LI1, RECQL4, RNPEPL1, COX6A1, IVNS1ABP, FAT1, ZBTB46, TSLIG2, TYW2, ELANE, SLC15A1, ATP9B, IMMT, MIR375, MED20, C10orf88, SRSF6, ATP5MC1, TMEM191C, HIGD1A, ZNF142, VARS2, SHARPIN,
ADCY3, TNK1, TNFRSF4, FXYD1, SELENOV, HOOK3, SOCS1, ALG8, DUSP6, TPI1, ATL1, TIMM8B, ASIC4, IER2, GADD45G, ACACB, ZNF408, PIK3R1, SLC4A9, USP47, NUDT21, NOSIP, RNF145, TRMT5, PIP4P1,
BST2, DRC8, PHF20, TTLL5, KRT86, BCS1L, ADH5, RAP2B, SSPOP, CHKB, FAHD2A, NUP54, PPIL2, CCR8, CDKN1B, UCHL5, MIDEAS, DHX58, C16orf89, KANSL3, MYO15A, CCT5, AMN, CFAP74, HCFC1R1,
TMEM198, TUBA1B, SETDB2, MRPL20, TOB2, SNORD69, ITIH4, TLR9, OAS3, CCDC42, SCAF1, CCDC88B, JPT1, SF3B3, ADGRF2P, AGAP1, MZT2A, FAM20C, RNF44, RNF11, TECPR2, DNM1L, C1orf159, PDZD2, MPV17L2,
DOK5, INTS6, MIR1249, PRPSAP1, MAP4K5, DISP3, INKA1, CRIP2, TBC1D15, TOMM40, SIPA1, GBF1, CPT2, SCLY, RPLP1, DLD, CYC1, C2CD3, C6orf62, POLR2I, SNX2, LSM2, MRPL9, SHCBP1L, MIER3,
MRGPRG, CTDSP2, BRINP3, RRM2, GFM1, ZNF790, TBR1, HMGCL, CAPN15, SLC33A2, MICOS10, SNAPC5, ZNF687, SLC25A2, PCDHGA10, PYCR2, BAIAP3, PCMTD1, REV1, GNA15, CIAO1, KLK3, CCT7, SPRED1, OGFR,
SF3B5, MAPT, DAND5, HAPLN4, DOK3, TNFRSF1B, PKP3, RABGGTA, MAMDC2, TMEM204, CIMAP1A, NUCLEOLIN, LY6G5B, PGM3, TMEM79, SHKBP1, SNHG1, IFNL3, NOP16, NANOG, HDHD5, CPT1B, AQP12A, LYSMD1, RBM33,
KDM2B, POLR2L, ZNF239, ARHGEF1, ZNF398, MIR132, MRM2, FAM43B, SH3BP5L, BTBD19, GPR158, CBX2, CENPW, SCO2, CSNK1D, KIF6, MEIS3, H2BC15, FBXW4, PIPOX, RHOA, GNPAT, SYNE1, AP1M2, ADCY9,
CDCP2, SOX18, NR2F6, SH3BGRL2, ABI2, KBTBD3, INPP5B, BCAS2, LRPPRC, SURF6, WBP4, ZPBP, ZC3H15, ANXA5, COL6A1, SIRT6, YARS2, ATF4, SLC29A1, BLOC1S4, HMGXB3, THOC7, COL1A1, SLC39A5, PELO,
WDR83, UBE2D3, OR6S1, NOL4L, MMP15, FAM163B, RFFL, NDFIP1, EDEM1, CRACDL, DNAL1, SPATA1, PARVG, CHST1, MCM7, P2RX7, SIVA1, C8G, DUS3L, LEPROT, PGF, ATP5PB, SPRY2, UBE2I, MYL2,
LETM2, FBXL3, TGFB1, NOP58, DDN, PPP3CA, THAP11, ADD1, PCNX3, DHRS1, ACTN3, LOC728392, SNORD52, IL12RB1, MDGA1, HAUS8, SPTSSB, CTXN1, CKM, EFHC1, IL16, C19orf67, LYL1, MIR381, EFNB3,
GPANK1, INTS15, AGBL1, TMPRSS9, TOB1, POLR2C, TAOK2, DENND6B, SACS, CYP1A1, ITSN1, OTOP2, GPR68, MYPOP, ORC6, BCAS1, CTU2, JADE1, NIBAN1, CAGE1, TRAF4, JUND, EAPP, HEATR3, BNIP5,
EIF3J, BMP8B, PLA2G6, HTRA1, OR10G7, NKPD1, MLF2, HAGH, THSD7B, FGF18, VAV2, PBX2, LRIT1, MTARC2, GBP6, NUBP1, SENP3, ACBD7, FBXO27, NARS2, ARHGEF15, SLC12A4, CDH24, SMIM3, ANKRD46,
FAM174A, SUB1, EFCAB10, CBR3, GPR135, TRPM5, FARS2, MCM4, BLTP2, PLA2G2F, MINDY1, SCARB1, TBC1D8, BCL10, PTRHD1, PPP1R15A, RUFY4, BCLAF1, ARID1B, ZP1, DPP8, PPARD, AAGAB, NDUFS2, TEF,
KLHL18, MAP2K2, FAM151A, KLF14, GPR62, SLX4IP, C2orf81, CENPV, PRIM2, IKZF5, SNCG, TGOLN2, SLC7A9, FBXO33, KIAA0513, PRKD2, NUP133, TTC14, MIR141, BAG1, LIN9, MARCHF7, ZMYND10, ARRDC2, COLGALT2,
ACBD3, SHANK1, RBP3, TMEM174, NOVA1, DDIT4, DCPS, TMEM54, KRT85, RPS6KA4, GNL1, PRRC2B, HACD3, TASP1, PTGES3, AKAP8, PPME1, DNAJC24, HTR6, POLD3, PM20D1, SNAP47, HASPIN, BRPF1, SEMA4C,
PANK2, WDR43, MIR24-2, PDE6B, HSPD1, GPR26, MKRN2, CBLN3, YIPF3, RPRD2, FZD2, HAPLN1, PPFIA4, FGD5, MYT1L, RDH10, RNF25, SNTG1, SEPTIN7, PHYKPL, GNAS-AS1, EDEM3, SLC2A1, DUS4L, ADK,
MYL12A, SDCCAG8, WBP1, NFU1, FBXL17, RNF5, AGBL2, TMEM266, BBS10, GALNT7, PFKP, RMC1, WBP1L, IFNGR2, HABP2, GOT2, SOCS3, CNBD2, NOP9, SLC11A1, SDHAF2, FKBP15, CSDC2, ERRFI1, TARDBP,
CHKA, MIF4GD, PILRB, RBBP8NL, SUV39H2, PLCD3, HACD4, EIF2B1, TOMM5, MTHFS, ZIC2, CARMIL2, H2AC15, IBTK, TPGS1, C4orf17, ZCCHC14, NAT10, ZCCHC7, UHRF1, ITGA7, PLAGL2, NOL7, ARRB1, STUB1,
MIR145, SFT2D3, PIAS1, GMPR2, SEMA6B, RPL5, TAF4B, PCDHA7, SSTR3, CDC42SE1, TNFAIP3, SLC35G3, RABL6, GNG3, KLHL28, RSPH9, NACA, NBEAL2, CCDC80, TMEM245, NEK6, ADCY7, NET1, NIPA2, ADO,
SNHG10, VDAC2, SLTM, HS2ST1, GPR146, ACY1, CHTF8, DVL3, PRPF6, SAYSD1, SCRIB, MVB12A, POU2F3, VSTM5, ZNF653, PEAR1, GPR83, LRSAM1, CDAN1, EMID1, TRAFD1, CCDC137, ANKRD24, MT4, ABCF1,
CLEC14A, DCAF17, ACTG1, PCDHGB2, ZBTB4, HSPB8, SLC18B1, CLTA, SPRED2, SMARCAL1, FAM217B, FEM1A, AIG1, PAM16, TM2D1, FAM222B, FYCO1, RIPOR1, PNISR, H4C6, SGMS1, AARD, EPS8L2, DNAJC17, POLR1A,
CTSZ, IL20, GPAA1, DMWD, RBM14, KCNK5, AMN1, GP9, RSPO2, C8orf33, PCSK7, RAB11FIP1, VPS52, LVRN, DNAJB1, MBOAT7, KRT82, GADD45B, POLH, ELOF1, CARHSP1, AVL9, KCNIP4, LINGO3, PIP4K2B,
AMIGO3, RER1, LOC102288414, UFSP1, SLC22A14, FLT3, ESR2, FUS, NDST2, SAXO4, TRIP11, AHSA2P, PDIK1L, IL4R, TMEM235, ZNF560, VASP, CCDC148, MARCHF3, ELP5, ATL2, TEDDM1, SERPINA6, OR10H5, MAPK8IP1,
CEP63, OGA, CISD2, ASXL1, PLEKHB2, PCDHGB4, IMPA2, PPP4C, PTGR3, TMEM72, ENTREP3, C5orf24, SNORD58B, ESYT2, TEKT2, TEPSIN, DPP7, SAP130, MAGI2, BMPR2, SMIM24, DGCR8, SRPK3, ESRP2, AKAP9,
ARNT, LINS1, RAB23, HEXA, RNF38, IFRD2, TPT1, UBE2C, ANKRD13A, SNORD57, DUSP7, NSMCE4A, SYNE4, PHIP, HTR3B, UBE2K, HMGA1, RAD9A, SELENOS, EME1, HSPB9, C11orf68, WNT10B, TK1, MAP3K12,
H1-3, MBLAC1, CFAP68, MIR539, GATC, HIGD2A, METTL25, GPR3, TSNAX, H4C2, CCNYL1, SLC30A10, VPS26C, TKFC, RRAS, MDM4, TST, HTR7, RAB40C, RPL11, IDH3G, IKBKE, SLC29A4, MXD4, VSIG2,
SLC13A3, ASB13, NAPG, ARL6IP5, ALPI, COX4I1, LCE1E, ELFN1, H2AC25, ASPM, RBL2, FDFT1, SCNN1A, TSPOAP1, DPH6, TERF2, KCNK4, ARHGAP27, IFT140, CCAR2, RASGEF1A, MAST1, C19orf53, FAM13A, ASPRV1,
PPP4R4, GTF2A1, TRAK1, VAMP2, GYPC, TXNL1, IFI30, CDC5L, HOXC12, PMS2, STC2, CALY, KCTD13, CIAO3, LRRC4, SNX8, SMARCD1, CD7, ENTPD2, CELF3, NGEF, SLC41A2, TM2D3, SELENOT, TCAIM
